# RBCK1 (RANBP2-type and C3HC4-type zinc finger containing 1)

Organism: Homo sapiens
Source: ChEA3 tissue library, adipose
Content: genes co-expressed with the factor in samples of this tissue

Co-expressed genes (300):
RFNG, SIRT6, ARSA, CSNK1G2, CORO1B, PIGQ, TRMT61A, RBM42, BTBD2, YIPF2, TCF3, PAXX, FASTK, ZNF768, IDUA, SLC75A1, STRN4, FAAP100, ZNF579, SSBP4, NSMF, TMUB1, SGTA, CHMP1A, CBX4,
POLRMT, CPTP, MBD3, CACTIN, MEN1, TSC22D4, AJM1, NELFB, MLLT1, ZFPL1, AXIN1, HMG20B, IRF2BP1, MIB2, KLHL17, TMEM250, UBXN6, RNF187, RP4-583P15.15, UBE2J2, MOSPD3, ENTR1, SCRIB, TMEM115, HOMER3,
AGRN, RABL6, DVL1, KIAA2013, NAGLU, SCYL1, GPR137, MAP2K2, INPPL1, GPAA1, RNH1, ATG4B, PFKL, PTDSS2, MYPOP, NDOR1, MAP3K10, BSG, CAVIN3, JOSD2, LRFN4, DDA1, TMEM129, PUF60, LIME1,
B3GAT3, COPE, ENTPD6, MPG, ZGPAT, TMEM161A, MIIP, MLST8, UBALD1, HSPBP1, ZNF598, DPP7, RALY, SAMD1, ACD, ASPSCR1, INTS11, EMD, ZFTRAF1, TBL3, GPS1, OGFR, ARHGDIA, CTBP1, UCN,
RHBDD3, PLOD3, RHOT2, GIPC1, E4F1, LMF2, ZNF775, TRMT2A, NOC4L, IKBKG, ABHD16B, RABEP2, RUSF1, PGLS, TAF6, CHLSN, WIZ, TAB1, GMEB2, ATP13A2, CDK2AP2, PRR22, SIX5, EVI5L, ABHD17A,
ZNF865, SCAMP4, ARHGAP39, CCDC22, FBXW5, ATP13A1, RPUSD1, SLC38A10, FZR1, SF3A2, NR1H2, BRICD5, CDC42EP1, TSR3, ZBTB17, DOHH, MRPL4, ADCK5, ZNF787, LMF1, RANBP3, PRKAR1B, BCAR1, CTB-50L17.10, MCRIP1,
LMAN2, TOLLIP, TMEM79, DGCR2, AP3D1, U2AF2, LGALS3BP, RBM10, SLC39A3, LEMD2, MRM1, C1orf159, MTG2, RTL8C, ZNF628, UCKL1, ZNF512B, GNA11, NT5C, RAB40C, SYDE1, FAM234A, FBXL12, NELFA, DAPK3,
HSD11B1L, SPATA2, LRRC45, FAM89B, MOGS, GRINA, GALK1, PRXL2B, SCAND1, NFKBIL1, YIF1A, SLC67A1, CDC34, PPP1R37, MRPL28, AKT1S1, ZDHHC8, ZNRD2, SLC52A2, ZNF408, RELA, SELENOM, CARD9, TOM1, MGAT4B,
TSSC4, FBXL15, ESS2, PPP1R26, LYPLA2, TELO2, PIAS4, LONP1, SPATA20, CCDC106, PTGES2, SH3GL1, SDF4, TBCB, GET4, DMPK, COMT, TMEM259, PGAP6, MLF2, TEKTIP1, YIPF3, MRPL38, C11orf68, APBA3,
FAM174C, NRSN2, CAPN10, PANK4, TRABD, ADAMTS13, PIP5K1C, ZNF282, SELENOO, BAD, METTL26, PPP5C, LRRC75B, AP2A1, CUTA, ARFGAP1, SPSB2, ALDH16A1, ADAT3, NSUN5, SMARCD3, IRAK1, CCDC102A, ECI1, CTU1,
FZD9, DNAAF5, GNB2, PPDPF, TSEN34, LRP10, ATG9A, MZT2B, B3GALT6, MRPS34, CIAO3, HSPB1, FAM53A, KCTD15, INTS1, FAAP20, ARFRP1, ZNF784, NECTIN2, CLCN7, HDAC10, SLX9, ZNF524, ADRM1, GPSM1,
RPLP1, EIF4EBP1, MACROD1, SCAMP3, MUS81, STK11, SSR4, YIF1B, LRWD1, ROGDI, SGSM3, POP7, LRRC24, SOX12, CBX8, ARHGEF18, LRPAP1, SLC33A2, P4HB, MED25, FBF1, TRAF2, WDR5, TADA3, CNP
